Organism: Homo sapiens
Source: Harmonizome dataset GO Biological Process Annotations 2015
Set type: biological process

Genes (10):
- BICD1 (BICD cargo adaptor 1)
- CASC3 (CASC3 exon junction complex subunit)
- EXOSC10 (exosome component 10)
- EXOSC2 (exosome component 2)
- EXOSC3 (exosome component 3)
- MEX3D (mex-3 RNA binding family member D)
- PRPF6 (pre-mRNA processing factor 6)
- STAU1 (staufen double-stranded RNA binding protein 1)
- YY1 (YY1 transcription factor)
- ZNF385A (zinc finger protein 385A)

Gene set: rna localization
A process in which RNA is transported to, or maintained in, a specific location. (Gene Ontology, GO_0006403)
Link: http://amigo.geneontology.org/amigo/term/GO:0006403
